Pheochromocytoma, Extra-Adrenal
Homo sapiens, Enrichr library DisGeNET

Set type: genes associated with a disease
Resource: https://www.disgenet.org

Genes (29):
UTS2R, SDHC, ERBB2, SARDH, SDHB, RET, VHL, MAOA, POMC, KIF1B, MAX, SDHA, UTS2, SDHD, SDS, TH, MDH2, COMT, DBH, SDHAF2, DDC, FH, NF1, CRH, CHGA,
MAOB, TMEM127, SCTR, GDNF
